Organism: Caenorhabditis elegans
Source: Gene Ontology annotations
Aspect: molecular function
Evidence codes: IBA biological aspect of ancestor

Genes annotated directly (1):
- suox-1 (Cytochrome b5 heme-binding domain-containing protein;sulfite oxidase): enables, IBA

GO term: molybdopterin cofactor binding
Binding to a molybdopterin cofactor (Moco), essential for the catalytic activity of some enzymes, e.g. sulfite oxidase, xanthine dehydrogenase, and aldehyde oxidase. The cofactor consists of a mononuclear molybdenum (Mo-molybdopterin) or tungsten ion (W-molybdopterin) coordinated by one or two molybdopterin ligands.
Identifier: GO:0043546
Synonyms: Moco binding
Parent terms: is a binding
